# midgut endoderm

Organism: Mus musculus
Source: Alliance of Genome Resources curated wild-type expression
Aspect: anatomical structure

Genes expressed here (13):
- Onecut2 (one cut domain, family member 2): (TS13, RNA in situ) PMID:12971999
- Tgfb2 (transforming growth factor, beta 2): (TS13, immunohistochemistry) PMID:7687212
- Nepn (nephrocan): (TS13, RNA in situ) PMID:17683524; (TS13, RNA in situ) PMID:19896480; 2 more
- Nck2 (non-catalytic region of tyrosine kinase adaptor protein 2): (TS13, knock-in reporter) PMID:12808099
- Efna1 (ephrin A1): (TS13, RNA in situ) PMID:16466970
- Crabp2 (cellular retinoic acid binding protein II): (TS13, RNA in situ) PMID:1333403
- Klf5 (Kruppel-like transcription factor 5): (TS13, RNA in situ) PMID:17576135
- Tmprss2 (transmembrane protease, serine 2): (TS13, RNA in situ) PMID:17576135; (TS12, RNA in situ) PMID:17576135
- Ptprn2 (protein tyrosine phosphatase receptor type N polypeptide 2): (TS13, RNA in situ) PMID:8681804
- Sox4 (SRY (sex determining region Y)-box 4): (TS13, RNA in situ) PMID:20596238
- Sox17 (SRY (sex determining region Y)-box 17): (TS12, RNA in situ) PMID:11973269; (TS13, immunohistochemistry) PMID:23824574; 2 more
- Gata4 (GATA binding protein 4): (TS13, knock-in reporter) PMID:30530745
- Sox11 (SRY (sex determining region Y)-box 11): (TS13, RNA in situ) PMID:20596238

Identifier: EMAPA:16257
Parent terms: is a gut endoderm; part of midgut
